Organism: Drosophila melanogaster
Source: Alliance of Genome Resources curated wild-type expression
Further genes annotated only to more specific terms: 3206

Genes expressed here (2):
- Tfb1 (Transcription factor B1): (adult stage, in situ reporter) PMID:12509240
- Myo61F (Myosin 61F): (adult stage, western) PMID:7589814

Structure: alimentary canal
The entire anatomical structure through which food and its digestion products are ingested, digested and excreted. At its anterior and posterior ends this includes structures that are not foregut or hindgut.
Identifier: FBbt:00003125
Parent terms: is a multi-tissue structure; part of digestive system
Child terms with annotated genes: gut (3205); adult alimentary canal (241); embryonic/larval alimentary canal (2363)
